Organism: Homo sapiens
Source: Harmonizome dataset HMDB Metabolites of Enzymes
Set type: metabolite
Association: protein-metabolite associations by manual literature curation
Measurement: association by literature curation

Genes (39):
- B3GALT5 (beta-1,3-galactosyltransferase 5)
- B3GNT5 (UDP-GlcNAc:betaGal beta-1,3-N-acetylglucosaminyltransferase 5)
- CD1A (CD1a molecule)
- CD1B (CD1b molecule)
- CD1C (CD1c molecule)
- CD1D (CD1d molecule)
- CD1E (CD1e molecule)
- CPTP (ceramide-1-phosphate transfer protein)
- GBA2 (glucosylceramidase beta 2)
- GBGT1 (globoside alpha-1,3-N-acetylgalactosaminyltransferase 1 (FORS blood group))
- GLTP (glycolipid transfer protein)
- GLTPD2 (glycolipid transfer protein domain containing 2)
- GM2A (ganglioside GM2 activator)
- GPAA1 (glycosylphosphatidylinositol anchor attachment 1)
- LBP (lipopolysaccharide binding protein)
- NPC2 (NPC intracellular cholesterol transporter 2)
- PIGA (phosphatidylinositol glycan anchor biosynthesis class A)
- PIGB (phosphatidylinositol glycan anchor biosynthesis class B)
- PIGC (phosphatidylinositol glycan anchor biosynthesis class C)
- PIGF (phosphatidylinositol glycan anchor biosynthesis class F)
- PIGG (phosphatidylinositol glycan anchor biosynthesis class G (EMM blood group))
- PIGH (phosphatidylinositol glycan anchor biosynthesis class H)
- PIGK (phosphatidylinositol glycan anchor biosynthesis class K)
- PIGL (phosphatidylinositol glycan anchor biosynthesis class L)
- PIGM (phosphatidylinositol glycan anchor biosynthesis class M)
- PIGN (phosphatidylinositol glycan anchor biosynthesis class N)
- PIGO (phosphatidylinositol glycan anchor biosynthesis class O)
- PIGP (phosphatidylinositol glycan anchor biosynthesis class P)
- PIGQ (phosphatidylinositol glycan anchor biosynthesis class Q)
- PIGS (phosphatidylinositol glycan anchor biosynthesis class S)
- PIGT (phosphatidylinositol glycan anchor biosynthesis class T)
- PIGU (phosphatidylinositol glycan anchor biosynthesis class U)
- PIGV (phosphatidylinositol glycan anchor biosynthesis class V)
- PIGW (phosphatidylinositol glycan anchor biosynthesis class W)
- PIGX (phosphatidylinositol glycan anchor biosynthesis class X)
- PIGY (phosphatidylinositol glycan anchor biosynthesis class Y)
- PIGZ (phosphatidylinositol glycan anchor biosynthesis class Z (Gwada blood group))
- PLEKHA8 (pleckstrin homology domain containing A8)
- PLEKHA8P1 (pleckstrin homology domain containing A8 pseudogene 1)

Set: Ganglioside GD1a (d18:1/26:0)
Link: http://www.hmdb.ca/metabolites/HMDB11805
